GO term: histone H3K4 methyltransferase activity
Species: Candidozyma auris
Database: Gene Ontology annotations
Description: Catalysis of the reaction: S-adenosyl-L-methionine + histone H3 L-lysine (position 4) = S-adenosyl-L-homocysteine + histone H3 N6-methyl-L-lysine (position 4). This reaction is the addition of up to three methyl groups to the lysine residue at position 4 of the histone H3 protein.
Identifier: GO:0042800
Synonyms: histone H3 lysine 4-specific methyltransferase activity; histone H3K4 methylase activity; histone lysine N-methyltransferase activity (H3-K4 specific); histone methylase activity (H3-K4 specific); histone methyltransferase activity (H3-K4 specific); histone-H3K4 methyltransferase activity
Parent terms: is a protein-lysine N-methyltransferase activity; is a histone H3 methyltransferase activity
Aspect: molecular function
Evidence codes: IMP mutant phenotype

Genes annotated directly (1):
- SET1 (histone methyltransferase SET1): enables, IMP PMID:40394068
